# central precocious puberty

Organism: Homo sapiens
Source: Rat Genome Database disease ontology annotations
Evidence codes: IAGP association of genotype and phenotype

An endocrine system disease characterized by early activation of the hypothalamic-pituitary-gonadal axis resulting in development of secondary sexual characteristics before the age of 8 years in girls and 9 years in boys.

Genes annotated directly (1):
- DLK1 (delta like non-canonical Notch ligand 1): IAGP from ClinVar

Further genes annotated to more specific terms (2):
- KISS1R (KISS1 receptor)
- MKRN3 (makorin ring finger protein 3)

Identifier: DOID:0112308
Synonyms: gonadotropin-dependant precocious puberty
Parent terms: is a Precocious Puberty
Child terms with annotated genes: central precocious puberty 2 (1); central precocious puberty 1 (1)
